Kinase: MARK4 (microtubule affinity regulating kinase 4)
Species: Homo sapiens
Database: KEA3, STRING library
Content: functional partners from STRING

Associated proteins (387):
NEDD1, SIK1, USP7, WDR35, CETN2, AFDN, KIF24, DYRK4, LRGUK, PKP2, CD96, DIXDC1, PRKACA, ARPC1A, NEK2, HAUS5, EPS8, USP11, SPIN2A, IFT88, ATIC, PPP1R13L, SEPTIN2, YWHAG, RPS27A,
DIDO1, CC2D2A, TSC2, TTBK2, TOMM40, STK11IP, IDE, EPHA1, CDCA7L, HAUS4, MZT1, ALMS1, FUS, DOC2B, TUBA4A, PRKAA1, SEC23A, POLR1G, PSEN2, RAB3IP, PSEN1, CLU, JUN, MAPT, HGS,
STRADB, CELSR2, CDK18, GALP, CDK1, COX15, MATN2, PDE4B, KANK1, TRAK1, EIF2B5, NLRP3, PRKAA2, BIN1, STK11, MTA1, SCRN1, ZNF791, TUBGCP6, APP, PGBD1, KIAA0586, ERCC2, CEP57, PAFAH1B1,
EPN1, PPP1R16A, CKAP5, CRMP1, VASP, TBC1D1, TUBGCP5, GSK3B, CRTC2, PLK1, CIMAP3, ABCA2, TUBB1, BRSK2, PHF13, SFI1, AMPH, LRRC1, PRKCI, KCTD17, HERC1, NDEL1, SLC25A22, PPP2R1A, CRTC3,
CEP131, TUBGCP4, CDK5R1, PARD6A, SAP30BP, MAGED1, CEP250, RPIA, USP47, PLK4, WDR36, NEDD8, MIB2, MAP4, NLRP1, OPA3, SNAP29, PTRH2, AP3M2, VWA5A, MAPRE1, HAP1, MYC, CEP43, SLITRK5,
CROCC, TUBGCP3, MAPK14, MKKS, CEP164, USP17L5, EXOC3L2, PRKAR2B, IFT20, SPIN2B, LRP1B, SYNE2, TMEM67, PDCD7, CATSPER3, CDK5RAP2, UBA3, GRIK4, PPP1CC, MAP2, CAB39, DYNC1H1, CATSPER2, CNTRL, CRADD,
TRAK2, NEIL3, CHAF1B, SLC36A4, TOP3B, MS4A6E, USP33, CEP89, PPM1N, ATP6V0A1, PTEN, CDC42EP4, HAUS3, ADGRG5, HDAC6, TRAPPC6A, NDE1, NRBP2, PCM1, ELMOD1, CEP162, EEF1D, USP15, APOC1, ERBIN,
CNTLN, NEK7, CDH2, TMEM216, KLC3, CSNK1E, SNRK, HNRNPK, ODF2, WDR64, APOE, CEP104, NUAK2, USP12, CECR2, TMCO1, YWHAQ, ARHGEF2, HAUS7, ATP1A4, DYNC1I2, BRCA1, USP21, NAE1, CEP41,
PITRM1, RHOBTB3, UCHL5, PRSS23, KSR2, FBXW11, MS4A15, CEP76, USP46, TAOK2, NPHP4, EBAG9, SCLT1, MYSM1, MST1, CEP290, TCTN2, KATNIP, TUBG2, EML2, PRKAG1, PPM1B, TEAD4, CSNK1D, AKAP9,
SIK3, CEP135, KLC2, LATS2, LMNTD1, MTOR, MARCHF7, PUF60, KSR1, TJP1, USP28, MS4A4A, KHDRBS3, TUBG1, USP4, NLRC4, DFFA, AGAP2, MYH10, MANSC1, PALLD, CEP78, HAUS2, RFC5, MKS1,
LRRC7, MZT2A, MIB1, FARP2, MELK, STAMBPL1, NINL, AKT1S1, TUBD1, TCTN3, ACTA1, ATP1B2, CACNG7, PCNT, TAOK1, BTRC, CEP97, TMEM190, S100A8, PPARG, TUBB2A, CCP110, BBS4, GOLGA6L1, CEP70,
MARK2, TOPORS, PICALM, CLASP1, ACTR1A, USP50, SDCCAG8, MAP3K10, CLTC, SPATA4, PSD, USP9X, SORL1, RAB8A, KCNK18, CDK5RAP1, YWHAB, HUS1B, NUAK1, PTBP1, SRCIN1, CEP72, CREBL2, TUBA1A, HAUS6,
NIN, PFKFB4, CPNE3, DCTN2, RTN2, B9D2, C2CD3, TUBB4A, IQCB1, CALHM1, HSP90AA1, PAPOLG, DCTN3, SFN, MZT2B, TCTN1, YWHAE, CLUL1, SSNA1, HSPA4, AHI1, LATS1, NPHP1, CPAP, CIT,
YWHAZ, WASF1, SMAD4, PIK3C2B, PPP5C, RPTOR, RPL7L1, INS, BLOC1S3, SPSB1, PKDREJ, SIK2, CEP83, ADAMTSL4, OFD1, CCL27, MTFR1, KCTD13, GAB2, YWHAH, TOMM40L, RAB11A, HAUS8, CDC42, HAUS1,
PASK, ABCA7, CD2AP, PPP1R11, TUBB4B, STRADA, MYH9, RABGAP1L, A1BG-AS1, TUBGCP2, TSSK4, RPGRIP1L, BLOC1S2, CEP63, CRTC1, WASL, AXIN1, VRK1, CAMKK2, PARD6G, RNASEH2A, ITCH, ZNF132, CTNNB1, DYNLL1,
PPP1R37, SRGAP3, BRSK1, FBF1, STAMBP, DBN1, TUBB, CEP192, CEP152, B9D1, SCRIB, AGAP3
